Gene set: PMC7471511 SF11
Species: Homo sapiens
Database: Enrichr library PFOCR Pathways 2023
Study: PMC7471511
Set type: genes read from a pathway figure of a published paper
Resource: https://pfocr.wikipathways.org/

Genes (9):
- BATF (basic leucine zipper ATF-like transcription factor)
- BCR (BCR activator of RhoGEF and GTPase)
- CD40 (CD40 molecule)
- CTCF (CCCTC-binding factor)
- IL2 (interleukin 2)
- IL21 (interleukin 21)
- IRF4 (interferon regulatory factor 4)
- SPIB (Spi-B transcription factor)
- XBP1 (X-box binding protein 1)
